Organism: Schizosaccharomyces pombe
Source: PomBase single-locus phenotype annotations

Genes whose perturbation gives this phenotype (1):
- cwh43 (glycosylceramide biosynthesis protein): cwh43-G753R (amino_acid_mutation, Not assayed or wild type, Other) PMID:30072439

Phenotype: increased cellular inosine level
A cell phenotype observed in the vegetative growth phase of the life cycle in which the amount of inosine measured in a cell is higher than normal.
Identifier: FYPO:0006961
Synonyms: increased cellular inosine level during vegetative growth
Parent terms: is a increased level of substance in cell during vegetative growth
